microRNA set: Vmn2r-ps132
Species: Mus musculus
Database: miEAA, NPInter mature

microRNAs (1):
mmu-miR-6240
